Organism: Mus musculus
Source: Gene Ontology annotations
Aspect: molecular function
Evidence codes: ISO sequence orthology

Genes annotated directly: enables, ISO (10):
Akr1c12, Akr1c13, Akr1c14, Akr1c18, Akr1c19, Akr1c20, Akr1c21, Akr1c6, Akr1cl, Dhrs4

GO term: 3-beta-hydroxy-5-beta-steroid dehydrogenase (NADP+) activity
Catalysis of the reaction: 3-beta-hydroxy-5-beta-pregnane-20-one + NADP+ = 5-beta-pregnan-3,20-dione + H+ + NADPH.
Identifier: GO:0033703
Parent terms: is a 3-beta-hydroxysteroid 3-dehydrogenase (NADP+) activity
